Organism: Homo sapiens
Source: Harmonizome dataset DisGeNET Gene-Disease Associations
Set type: disease
Association: gene-disease associations curated from genetic association studies
Measurement: genetic association by data aggregation from genome-wide association and other genetic association studies

Genes (10):
- HSPB1 (heat shock protein family B (small) member 1)
- SMUG1 (single-strand-selective monofunctional uracil-DNA glycosylase 1)
- TGFB1 (transforming growth factor beta 1)
- SLC6A8 (solute carrier family 6 member 8)
- CALR (calreticulin)
- CCL11 (C-C motif chemokine ligand 11)
- CXCL8 (C-X-C motif chemokine ligand 8)
- CALCR (calcitonin receptor)
- TGFA (transforming growth factor alpha)
- ALB (albumin)

Set: Radiation Esophagitis
Link: https://www.disgenet.org/browser/0/1/0/C0238113
